# LPS upregulated p<0.05 LogFC>0.7

Organism: Homo sapiens
Source: Enrichr library Enrichr Users Contributed Lists 2020
Set type: gene lists contributed by users
Resource: https://maayanlab.cloud/Enrichr

Genes (75):
ULBP3 EGR2 CASS4 SEMA3C MFAP3L DDIT4 SYNPO FLRT2 FGFR1 PALLD SPSB4 GIPR CXCL1 PPBP SLC7A11 ETS1 ULBP1 PTGES LDLR ANKRD37 VCAN SMPDL3B CACNA1A GPR141 ARG1
MAP3K6 ULBP2 SLC6A19 SERPINE1 PF4V1 FAM13A EMP2 SACK1F EGLN3 SDC1 IL13RA1 COL4A2 PSRC1 CXCL3 F10 DNAH17 ITGA1 CRYAB NOS2 ZDHHC2 SLC7A2 GRIK5 CDCP1 ABCA5 MYO1B
PF4 PDGFB DHRS9 CLMP SFN PRRT1 EGFR GPR68 NOTCH4 DHCR24 APBB2 GP6 ADAMTSL5 EPHA4 PLEKHA5 COL18A1 CXCL2 FOSL1 CHST3 WSCD2 DPEP3 CUEDC1 PPP1R9A UNC13A CLSTN1
